Rhipidomys macconnelli: curated Gene Ontology annotations
Source: UniProt-GOA
Evidence codes: ISS sequence or structural similarity

mitochondrial inner membrane (cellular component, GO:0005743)
- MT-CYB (Cytochrome b): located in, ISS
